midbrain hindbrain boundary constriction
Danio rerio, Alliance of Genome Resources curated wild-type expression

A portion of tissue that is the deepest point of the fold of the midbrain hindbrain boundary. In zebrafish the midbrain hindbrain boundary constriction (MHBC) is formed soon after neural tube closure. The MHBC is formed by the bending of the basal side of the neuroepithelium.

Identifier: ZFA:0007125
Synonyms: MHBC
Parent terms: is a anatomical entity; is a portion of tissue; part of midbrain hindbrain boundary
Aspect: zebrafish anatomy

Genes expressed here (1):
- wnt5b (wingless-type MMTV integration site family, member 5b): (Segmentation:14-19 somites, RNA in situ) PMID:30305282; (Pharyngula:Prim-5, RNA in situ) PMID:30305282; 1 more
